GO term: positive regulation of regulatory T cell differentiation
Species: Mus musculus
Database: Gene Ontology annotations
Description: Any process that activates or increases the frequency, rate or extent of differentiation of regulatory T cells.
Identifier: GO:0045591
Synonyms: positive regulation of regulatory T lymphocyte differentiation; positive regulation of regulatory T-cell differentiation; positive regulation of regulatory T-lymphocyte differentiation; positive regulation of suppressor T cell differentiation; positive regulation of suppressor T-cell differentiation; up regulation of regulatory T cell differentiation
Parent terms: is a positive regulation of T cell differentiation; is a regulation of regulatory T cell differentiation
Regulates: positively regulates regulatory T cell differentiation
Child terms with annotated genes: positive regulation of CD4-positive, CD25-positive, alpha-beta regulatory T cell differentiation (5)
Aspect: biological process
Evidence codes: IDA direct assay; IEA electronic annotation; IMP mutant phenotype; ISO sequence orthology; ISS sequence or structural similarity

Genes annotated directly (18):
- Ambra1 (autophagy/beclin 1 regulator 1): involved in, IMP PMID:30513302; IEA; ISO
- Cd46 (CD46 antigen, complement regulatory protein): involved in, ISO
- Kat5 (K(lysine) acetyltransferase 5): involved in, IMP PMID:24835996; IEA; ISO
- Btn2a2 (butyrophilin, subfamily 2, member A2): acts upstream of or within, IDA PMID:23589618
- Socs1 (suppressor of cytokine signaling 1): involved in, IEA; ISO
- Tgfb1 (transforming growth factor, beta 1): involved in, IMP (occurs in induced T-regulatory cell) PMID:25065622
- Foxp3 (forkhead box P3): acts upstream of or within, IDA PMID:12522256; IDA PMID:15100250; IMP PMID:15780990; IDA (positively regulates regulatory T cell differentiation) PMID:16769892; 1 more | involved in, IEA; ISO
- Carmil2 (capping protein regulator and myosin 1 linker 2): acts upstream of or within, IMP PMID:23793062
- Lgals9 (lectin, galactose binding, soluble 9): involved in, IMP (occurs in Peyer's patch; occurs in lamina propria; results in acquisition of features of induced T-regulatory cell) PMID:25065622
- 4930438A08Rik (RIKEN cDNA 4930438A08 gene): involved in, IEA
- Bcl6 (B cell leukemia/lymphoma 6): involved in, IEA; ISO
- Dusp10 (dual specificity phosphatase 10): involved in, IEA; ISO
- Foxo3 (forkhead box O3): involved in, ISS; IEA; ISO
- Sox12 (SRY (sex determining region Y)-box 12): involved in, IMP PMID:30190287
- Il4i1 (interleukin 4 induced 1): involved in, IDA PMID:25778793; IEA; ISO
- Lao1 (L-amino acid oxidase 1): involved in, IEA
- Il2 (interleukin 2): involved in, ISO
- Vsir (V-set immunoregulatory receptor): involved in, ISO

Further genes annotated to more specific terms (4):
- Gimap3 (GTPase, IMAP family member 3)
- Gimap5 (GTPase, IMAP family member 5)
- Il2rg (interleukin 2 receptor, gamma chain)
- Klhl25 (kelch-like 25)
